Embryonic Lethality At Implantation, Complete Penetrance MP:0011093
Mus musculus, Enrichr library MGI Mammalian Phenotype Level 4 2024

Set type: genes associated with a phenotype
Resource: http://www.informatics.jax.org/

Genes (30):
a, Actb, B3galnt1, Cnot3, Dnajc2, Dsg2, Eftud2, Egfr, Flii, Hspa5, Kansl3, Klf5, Mbtps1, Mcl1, Med28, Nusap1, Orc1, Pafah1b1, Pkm, Smarcb1, Taf12, Taf5, Tbp, Thoc1, Topbp1,
Tyr, Uba1, Vezt, Zc3h4, Zfp830
